Organism: Mus musculus
Source: DoRothEA, low-confidence levels D and E
Confidence scale: A (highest, curated) to E (lowest, predicted from motifs or co-expression)

Confidence E, positive mode of regulation (738):
Cep76, Nfia, Or5p50, Eprs1, Dach1, Stx12, Rap2c, Mpp4, Vwa3a, Rgs7, Nxf2, Lrrc36, Rabgef1, Ankrd28, Plekhh1, Osbpl1a, Cd3g, Dab1, Mdm4, Ssr3, Kcnj1, Arhgef16, Fstl4, Mkln1, Pxylp1,
Fgd1, Slc22a29, H2-T13, Mbnl2, Nln, Or4l1, Wdr11, Mtf2, Uvrag, Ybx3, Cwh43, Lpo, Irx4, Rnf150, Mthfd1l, Zfy2, Kif13b, Bhlha15, Eif3c, Lrrc2, Hsd17b2, Tsacc, Jazf1, Tmco5a, Rbm33,
Tcf4, Gpr161, Trim62, Mtx2, Fgd3, Cyp3a44, Boll, Snx13, Or4l15, Abhd18, Arhgap24, Mtarc1, Tmem62, Nt5c2, Zbtb20, Ccdc181, Ift122, Eya4, Ccdc178, Mmadhc, Plxdc2, Mstn, Or51b6, H13, Msr1,
Ccdc30, Shroom2, Ppp3r2, Sack1c, Mrpl24, Srcap, Or1j1, Il6st, Cyp3a16, Majin, Or4a74, Or13g1, Dhx9, Enox1, Tmprss3, Adi1, Kera, Ccdc8, Gpx2, Zfp282, Tas2r136, Fam120b, Shmt1, B3galt5, Or8h7,
Siae, Cyp2a12, Wbp2, Sgms2, Prlr, Chrm2, Wfdc13, Gdap1, Rad51ap1, Csmd3, Reg3d, Lrrc37a, Rnf183, Foxn4, Or13c25, Defb34, Ralgapa2, Phf21a, Nox1, Cntn4, Rpl21, Cyp3a11, Smarcad1, Col9a1, Twist1,
Dnm3, Defb29, E2f7, Vrk2, Kbtbd7, Col17a1, Terb2, Tlk1, Lgals8, Ogdh, Rev3l, Slc44a4, Prss8, Nexn, Muc15, Kbtbd2, Zfp281, Azi2, Ndufs6, Blzf1, Tedc2, Ctsh, Dcstamp, Snrnp48, Sema3e,
Il4i1, Scoc, Slitrk2, Or5p59, AA986860, Akap13, Snurf, Tas2r118, Jchain, Or5p81, Scnn1a, Gap43, Krt7, Or5p6, Dock9, Or2w1, Ano6, Rnf128, Echdc2, Bbs1, Csad, Bkgd, Or4a72, Sra1, Pde1a,
Drd3, Slc10a6, Idi2, Hbb-y, Ube2d3, Fosl2, Or4a71, Rassf6, Insm1, Wbp2nl, Pde4b, Col4a3, Acot13, H2-Q5, Rsrp1, Wdr64, Pde4d, Prrc2b, Pms1, Dpy19l2, Pomgnt1, Orc3, Rspo2, Nup62, Slc24a1,
Arln, Vcpkmt, Plekha6, Omd, Hdc, Dcaf6, Tfcp2, Cyp2a22, Abcb7, Herc3, Ly96, Gpm6a, Reg3a, Toe1, Nupr2, Aars1, Sdc1, Slain1, Vav3, Ipo13, Or5p61, Fam13a, Padi3, Sipa1l1, Nox4,
Krtap1-5, Or5t9, Irag1, Incenp, Krt9, Elf1, Ptger3, Hes1, Prpf40a, Bcl7a, Myb, Rtn4, Or4a79, Gpr87, Foxd1, Ank2, Or51b6b, Snx14, Jade2, Arid4a, Or8j3, Adgrf4, Senp7, Gorab, Or5t5,
Slc16a5, Kcnma1, Ercc2, Ppp1r9a, Tipin, Bcas3, Klk1b27, Ccnh, Sdk1, Vps13a, Herpud1, Rasa4, Ermard, Nav2, Or5p58, Or5p67, Pgs1, Hp1bp3, Cd40lg, Slc61a1, Agbl1, Aqp3, Wsb2, Qtman, Aqp9,
Stt3a, Heg1, Ugt8a, Ppp1cb, Tpd52l1, Rasgrp3, Lypd6b, Or5p62, Pmch, Osbpl3, Pcdhga8, Fxyd3, Ctnnbl1, Or5p72, Esr1, Gnb4, Lpin1, Dapk1, Nusap1, Gpr174, R3hdm2, Cyp3a41a, Coq2, Elf5, Ccdc28a,
Tnip1, Glra3, Cnot2, Pjvk, Dse, Cep164, Krt8, Ulk4, Egfr, Cryz, Mapk1ip1, Pcdhga12, Smarcc1, Fah, Zfp358, Birc6, Mtg2, Fmr1, Krt23, Or8h10, Phf20l1, Cyp3a59, Hsd17b4, Slc30a4, Prkcz,
Ankrd50, Hunk, Gon4l, Or8h8, Ipo5, Ppp3ca, Csf1r, Or2w1b, Rps19bp1, Brwd3, Lamb3, Ccer2, Arfgef1, Ermardl2, Rapgef4, Or13a1, Or8j3c, Serpinb7, Klhl13, Trp53bp1, Or5p76, Ralgapb, Cpxcr1, Dnah5, Runx1,
Spink7, Plekha5, Ermap, Or4a69, Iqcg, Btnl9, 2610028H24Rik, Atr, Gsta3, Nr3c1, Fastkd3, Hmgcs1, Gjb3, Esrp1, Btbd8, Mid1, Rflna, Slc3a1, Usp47, Or1j4, Nfatc3, Barx2, Vps35, Krt80, Sytl2,
Mogat1, Btbd9, Il5ra, Anxa8, Rln3, Wdpcp, Or5p69, Cldn4, Lrrk2, Pigr, Klk1b24, Cep162, Dgkd, Boc, Ppargc1a, Klk1b21, Papolg, Nccrp1, Klk1b1, Celf1, Otud3, Cul3, Ackr3, Psd4, Syne1,
Zp3, Kcnj8, Tmem50a, Ildr1, Slco1c1, Ankrd55, Acss3, Mb, Ripk4, Egflam, Slc13a3, Ano3, Csrp2, Sorbs2, Klk1b3, Tmc1, Tcp11x2, Il18r1, Cnr2, Tead1, Cpa3, Ndufa9, Rps6kb1, Six4, Rpa2,
Nxf7, Chmp4b, Abcc9, Zbtb26, Ckb, Coxfa4l3, Slc38a4, Rps6kc1, Klk1b8, Il1f10, Reg3b, Gstcd, Slc22a27, Themis, Ppm1l, Eef1e1, Plcb4, Or5p73, Rnf217, Heatr5a, Tmprss2, Cps1, Dmxl2, Ddx55, Sh3d19,
Lpar1, Chst9, Cpeb1, Ccdc83, Tada1, Sorl1, Tbl2, Nmnat2, AW554918, Or13d1, Slc22a28, Nfasc, Rhbdl2, Atrnl1, Nlrc5, Krt84, Klk1b11, Kiz, Kcnh5, Or51a7, Alpk2, Wdr72, Zfp385b, Pbx3, Or52b4,
Leprotl1, Stim1, Fgfbp1, Actbl2, Ppfia1, Papln, Ccdc62, Armcx2, Pcdhb13, Alpk1, Gjb4, Klrd1, Bcl11a, Gjb1, Dapk3, Htr4, Nbas, Zfp248, Atpaf1, Kcnt2, Klk1b16, Mrln, Pdgfb, Sipa1l3, Or5p63,
Opa3, Abcf3, Cdh1, Edn3, Cib4, Fsip2, Ccdc81, Cnot10, Rhobtb1, Trmt10a, Klk1, Nf1, Hesx1, Tnfsf4, Rimbp2, Cnga1, Rasal1, Rbmxl2, Acsl3, Dhrs7, Cyp3a25, Ptp4a1, Or5t17, Rubcnl, Wnt3a,
Pik3c2g, Kank2, Klf5, Slc11a1, Or5p70, Helb, Ndufv1, Gla, 4833420G17Rik, Stk31, Spdya, Or51f2, Serpinb5, Slc14a1, Kmt5b, Ano8, Or5p68, Klhdc1, Gipr, Galnt5, Sema3d, Utp6, Eri1, P2ry12, Cyp3a13,
Ogfod1, Plet1, Nrep, Peli1, Tns4, Scp2, Rnf111, Phactr1, Ephb6, Adgrl3, Ntm, Pan3, Or4a77, Gemin8, Or4s2, Gdap1l1, Slc30a5, Oxr1, Fbln7, Lfng, Lgals4, Brwd1, Nup35, Reg3g, Itsn1,
Ddx19a, Mtrf1, Rims1, Pdc, Arpc1b, Cd300a, Cdk15, Samsn1, Lrp10, Ablim3, Or4a75, Ddx19b, Myo16, Atm, Sbno1, Mdm2, Zfp383, Ovol2, Cyp3a57, Or5p60, Pnpla1, Rela, Rai14, Tjap1, Slc17a3,
Cep290, Synj1, Gpc6, Or5p79, Or4a70, Mapk1ip1l, Defb15, Nlgn3, Bex3, Armc8, Clcf1, Pds5b, Cacna1e, Or5p64, Exoc4, Pclo, Tas2r120, Or8h9, Nt5dc2, Dcaf13, Ezh1, Msi2, Tmlhe, Map7, Eif4g3,
Or8j3b, Cldn8, Eqtn, Kmt2e, Adgrl2, Trpv3, Cenpn, Foxn1, Adam10, Bid, Ccdc15, Slc22a26, Sack1e, Hmcn1, Wfdc10, Kcnab1, Kctd3, Fbp1, Defb22, Rngtt, Or5p78, Ddah1, Ulk2, Ubr4, Gcfc2,
Fbxo11, Pkp3, Btaf1, Stil, Pom121, Kmt2a, St7, Cep120, Ank3, Brca2, Cmtr2, Krt15, Rasal2, Klk1b26, Mmp12, Serhl, Med23, Cyp3a41b, Chac2, Snx27, Csmd1, Btn1a1, Klk1b4, Prkar1b, Pierce2,
Dync1i2, Rnf148, Klk1b9, Or5p51, Brd4, Zbtb22, Slc22a30, Scyl3, Or4s2b, Sdr16c5, Macir, Epcam, Or4a81, Fam131b, Asb5, Or5p66, Zmat1, Sesn2, Vegfa, Art4, Gls, Mgam, Slc24a2, Tns1, Col8a1,
Baz2b, Polk, Aoah, Ncor1, Zfy1, Grb7, Slc38a1, Trim2, Ddx27, Slc22a19, Sdr39u1, Elof1, Lratd2, Inava, Klk1b5, Dock8, Ssh3, Gria1, Lmntd1, Vps13b, Klk1b22, Mtcl2, Ugt2a2, Kprp, Vps54,
Abcb11, Asxl1, Ppt1, Nvl, Or4a68, Kbtbd6, Bcas1, Nhlh2, Itgb6, Rhov, Cblc, Map4, Slc7a11

Transcription factor: Foxq1 (forkhead box Q1)
